GO term: tRNA 2-selenouridine synthase activity
Species: Pseudomonas aeruginosa PAO1
Database: Gene Ontology annotations
Description: Catalysis of the reaction: 5-methylaminomethyl-2-thiouridine + selenophosphate = 5-methylaminomethyl-2-selenouridine + phosphate (at the wobble position in tRNA).
Identifier: GO:0043828
Parent terms: is a selenotransferase activity; is a catalytic activity, acting on a tRNA
Aspect: molecular function
Evidence codes: IBA biological aspect of ancestor; IEA electronic annotation

Genes annotated directly (1):
- PA1643 (tRNA 2-selenouridine synthase): enables, IEA; IBA
